# L-aminoadipate-semialdehyde dehydrogenase [NAD(P)+] activity

Organism: Canis lupus familiaris
Source: Gene Ontology annotations
Aspect: molecular function
Evidence codes: IEA electronic annotation

Catalysis of the reaction: (S)-2-amino-6-oxohexanoate + NAD(P)+ + H2O = L-2-aminoadipate + NAD(P)H + 2 H+.

Genes annotated directly (1):
- ALDH7A1 (aldehyde dehydrogenase 7 family member A1): enables, IEA

Identifier: GO:0004043
Synonyms: L-aminoadipate-semialdehyde dehydrogenase activity
Parent terms: is a aldehyde dehydrogenase [NAD(P)+] activity
